Edge Hill virus: curated Gene Ontology annotations
Source: UniProt-GOA
Evidence codes: ISS sequence or structural similarity

extracellular region (cellular component, GO:0005576)
- C8XPB2 (Genome polyprotein): located in, ISS

host cell cytoplasm (cellular component, GO:0030430)
- C8XPB2: located in, ISS

host cell endoplasmic reticulum membrane (cellular component, GO:0044167)
- C8XPB2: located in, ISS

host cell nucleus (cellular component, GO:0042025)
- C8XPB2: located in, ISS

virion membrane (cellular component, GO:0055036)
- C8XPB2: located in, ISS
